Phenotype: Wafer-thin platyspondyly
Species: Homo sapiens
Database: Human Phenotype Ontology gene annotations
Identifier: HP:0008452
Parent terms: is a Severe platyspondyly

Genes with this phenotype in their diseases (1):
- COL2A1 (collagen type II alpha 1 chain): Torrance type platyspondylic dysplasia (OMIM:151210, 1/2)
